# auditory receptor cell fate commitment

Organism: Homo sapiens
Source: miEAA, miRPathDB GO Biological process mature

microRNAs (2):
- hsa-miR-9-3p
- hsa-miR-92a-3p
